# SIX5_K562_hg19_4 (part 1 of 2)

Organism: Homo sapiens
Source: Harmonizome dataset ENCODE Transcription Factor Binding Site Profiles
Set type: transcription factor binding site profile
Association: gene-transcription factor binding site profile associations by binding of transcription factor near transcription start site of gene in cell line
Measurement: transcription factor DNA-binding by ChIP-seq

Genes (3569):
SNX29, METTL26, FTO, PIH1D1, CPOX, ZNF32, GRIPAP1, PRUNE1, ARHGAP44, CHEK2, MRPS12, SNAPC3, MRPL48, ZSCAN22, PACRGL, ZNF649, EDEM2, FOXO4, ERG28, RANBP10, RPL10, ZSCAN12, SRPRA, TRIM52, DNAAF8,
C18ORF21, CDK5RAP2, ZRANB2, EPB41L4A-AS1, ANKRD40, BDH2, TTLL7, OSBPL11, PLOD3, PTCD1, FAM89B, ZBTB6, PLEKHA1, PLEKHJ1, C1orf74, PHKA2, GTF2I, IFT56, PIGG, KHDC4, ISCA1, DICER1, MRPS18A, ATG101, ZMIZ1,
PCSK7, IFITM1, INTS4, CFAP221, FNTB, PHB1, ZNF890P, POLR1G, RBM38, TMEM232, BIRC5, FOXRED1, CMAS, CWC27, PGGT1B, SPACA9, VRK1, FAM133B, HEXA-AS1, TMEM94, TTC1, TOR1AIP1, ACTL6A, RNF214, ZNF17,
MIR210, MRPL11, KIFBP, ZNF211, RPN2, PUS3, FAM13A, TRMU, ASH1L, MRPS15, GALK2, TUBGCP6, TFRC, COG1, RPL41, LOC100379224, CNOT6, THUMPD1, DOHH, PABIR1, ABCB10, SDF4, MIR4638, TIMM22, GABPA,
MIR3124, WIPF2, AIP, MFAP3, PGAP3, STX16-NPEPL1, CHAF1A, PACRG, MRPL33, GAS5, VPS26C, AMN1, SNAPC5, INTS1, SPC25, ZNF195, AGK, UBXN8, TUBGCP3, CENPE, ENTREP3, TUT1, G6PD, TMEM242, PSMB2,
TMEM209, DPP8, KCNN3, RPA2, MRPL46, PSMD11, ZNF16, PSMB6, ACTR1A, ZNF501, SMG7-AS1, XRRA1, DGCR8, CPSF7, VKORC1, LOC644656, SYVN1, WASHC4, YY1, MTHFSD, TMEM59, ACOX3, BRME1, PPIL2, PELP1,
TBC1D22B, ANGEL2, INHBE, CCDC117, CCAR2, NFS1, TFEB, ASB3, SMG8, TSSC4, MRPL58, SEC16A, WDR12, C19orf47, COA5, SNHG7, CMTR1, PRKDC, TJAP1, SSNA1, RABAC1, ATG7, AGPAT5, ACBD6, JMJD4,
ZNF398, EIF5B, DRC8, CSNK2A1, FEM1A, GOLGA1, FLJ30679, ZW10, SF3A1, NUMA1, DNM1L, THAP1, SH3BP5L, PTDSS2, RBBP6, PTDSS1, ZNF571, MED24, PRDX2, CSAD, MRPL15, TMEM131, MAP2K6, SYMPK, SESN2,
ARMC1, TIMM10B, EXOC1, TMEM43, EIF2D, EME2, C17orf75, NR1D1, KLHL8, NCBP3, NUP214, ZNF189, ALG12, DDX19A, TMX2, CREBRF, PEX26, TDP2, RPS15, POLR3D, CRELD2, SEPTIN7, PSMC5, APOA5, CERT1,
UTP11, NDUFA13, EIF4A1, POLK, MRPL36, SAP30, CBX3, ABLIM2, JPX, MAK16, SUPT4H1, YES1, RALY, CCDC57, NEIL1, ATG4A, EEFSEC, FANCM, KAT7, RPL29, ZBED6, ADGRV1, NDUFB3, MAP7D1, FBXL19-AS1,
SNORD35B, ADAT1, TRMT10C, DNAAF19, RBBP9, GPD1L, SUCO, ZNF746, PPP3CB, MIR3687-1, RRS1, CNOT1, ING1, ITFG1, AP4B1, TEKT4P2, BET1, SNRPC, MTFP1, METTL13, SETMAR, FOXH1, BANP, VPS37D, ZNF547,
RDH11, BCL7C, CTU2, ATPSCKMT, AGPS, TMEM203, STX16, GOLGB1, FBF1, NOL10, DCPH1, ZFAND3, C20orf96, NEDD8, SGF29, CAPN10, UBE2N, ZNF286B, DNAJC28, PRPF18, VIRMA, REXO1, SNRNP35, LANCL2, RPS6KC1,
STRBP, ZNF570, RNU4ATAC, SYS1, SUMF1, ECPAS, R3HCC1L, PMS2P3, MRPL43, ZNF837, ZNF345, LOC100294362, SNX14, NDUFAF1, LSR, SCAMP1, ZNF787, CYB561A3, POC1A, AAGAB, SLC35E1, TMEM167A, MTRF1, RAB1A, ZSWIM8,
EIF2B5, DPYSL5, LOC100133315, ZNF292, SF3B2, IQCK, WDR83OS, DHX8, CTF1, XYLB, PSMD12, HSPB9, NEURL2, NUP107, SNORD110, KATNB1, ZNF782, YBEY, TRUB1, RITA1, ZSCAN9, NSD3, RCN3, BSCL2, BORCS7,
CDON, RFX1, CHCHD3, FBXW8, BOD1L1, DNAJC12, RBM48, BABAM1, ERBB2, SNORD75, SLC25A53, HAUS8, DEDD, URB2, GLI4, DHX40, KLHL12, EHD3, GNB2, MIR4453, TSACC, VPS28, SAMD12-AS1, PKP3, VMP1,
ZNF587, ZDHHC3, PRKAR1B, XPO6, SBDSP1, TRMT1L, CIPC, ZNF791, ZNF764, RPS26, PIGO, RAF1, MIR2861, ASTE1, SCAF8, ADAM22, ALG10, LOC439994, ZFP91, HDLBP, PRSS27, SNHG10, UTP4, NOL9, FRA10AC1,
RTN4IP1, RAB3C, MGRN1, BRD8, USP32, LARS2, ARID5A, METAP1D, KAT6A, MOCS1, CRBN, COPS7B, XIST, FBXW2, MRPS10, CNPY4, BZW2, SDHD, NOCT, POLDIP3, DAZAP1, TNKS, WDR4, DIABLO, COMMD4,
CRYZL1, NDUFAF6, SNF8, RAB6A, COG7, FLCN, NCLN, MAP1LC3B, UMPS, RNU11, C15orf40, PEX12, C22orf39, LOC652276, LETM1, CYB5D1, COQ9, HIKESHI, CARD8, MIR663B, UROD, LOC100131691, RUVBL1, MCM4, MPDU1,
AMDHD2, ECE2, STARD10, MTM1, TUT7, UBE2V1, ZNF384, MRPS21, SPAST, UCK1, AMMECR1L, MIR3928, ZNF579, TXNL1, CCDC137, HACE1, DIMT1, MIR663A, TRIM16, MORN4, MAD2L1BP, POLR2H, LRWD1, CA11, TMEM187,
IMMT, FAAP24, CTSA, RNF113A, NUDCD1, RAB1B, DDX23, GTSE1, ZC3H10, FBXO22, ZNF576, SLC39A3, RPSA, RPL9, MZT2A, ZNF283, ABL1, ZNF8, PRDX6, GON4L, FAN1, RND2, MKNK2, NDUFS3, SEC23B,
IPO7, SART3, HMGCR, SF3B5, TMEM17, SLC27A4, TOP3B, HSPH1, THRAP3, PPIG, FBXO46, RBM42, JUNB, OVCA2, ZNF496, SNRPB, IMP4, LHPP, SSR4P1, SNRPE, ZNF30, MBTPS2, KIAA0825, XPOT, EYA3,
PROSER1, MRPL16, FKBP1A-SDCBP2, VMA21, FAM168A, GTSE1-DT, TMEM138, DUS3L, POM121, NDUFS6, ELAC1, SIRT2, AP3B1, ATE1, PSMD4, RPS23, EIF4E, MIR1470, EXOC2, KDM5A, FMC1, ZNF425, FBXW9, CCZ1, ERI1,
ZFPL1, RPS28, USP36, HBP1, LINC00273, PRPF19, ABCA3, INTS9, WASHC3, SPHK2, NUDT12, PCBP1-AS1, CANT1, RPL7L1, RBM22, CAAP1, ING3, MACROD1, INO80B, FAM110A, TAF6, MUTYH, FSIP1, PNN, SYT5,
KLHL24, FEN1, SDE2, CFL1, POLRMT, MRM3, ZNF623, UBAP2, WARS1, GUSBP1, ZBTB45, NME1-NME2, MRPL12, SEPTIN11, GUSBP11, WFDC3, SLC7A6OS, HAUS5, DR1, ZNF3, TXLNG, ZNF260, HSBP1, YRDC, SUPT3H,
C5orf58, KCNAB2, HNRNPA1L2, MTX1, PRPF31, GMPPA, COG2, RNF6, MPI, TRIM41, DNAJB6, RCHY1, BTRC, CDC45, ZNF749, CNOT10, ZNF268, C19orf53, BBS1, RPL23AP53, MARS1, NOC4L, UBR2, MAP4K1, RFC2,
SF3A3, AHCYL2, ARL8B, DCTN2, ZC3H7A, MYL12A, FIBP, DNMT1, TBCK, ATRAID, ARID3B, UQCRQ, MBLAC1, GBF1, AP1G1, FRG1, STAU1, ZNF717, SNORA71E, SNORA7A, ATP5MC2, NUF2, GGA1, UPF3B, APPL2,
RPS13, ZNF335, FBXO45, ZNF229, FAM76A, UBAP2L, ZC3HC1, HMGCL, AAAS, ZNF143, TBC1D8B, SH3BGRL2, LUC7L2, MAOA, WWOX, POLR2K, NACC1, ZDHHC5, PDE7A, ERCC5, DNAJC17, CYLD, SRP72, PANK3, THADA,
MASTL, SLC35E2B, SEC24C, SHMT2, LOC100130417, ADRM1, UCKL1, RPL11, MED18, TIMM17B, CNOT4, TMEM248, TRAPPC10, MROH8, MCRS1, CDC6, RPL27, TRDMT1, CBY1, DNAJA3, TRUB2, CALR3, CMC2, MIR4784, BCAS2,
MIR143, ZNF140, TOR2A, LINC00235, MEPCE, ERP44, SF3A2, KMT2C, TMEM258, TTLL11, CAB39L, TAF15, DCTN5, PEX1, PLD3, RNF121, FSD1, ARSK, PSD, PPME1, ZNF689, PSMA2, ZNF227, PPP1R12B, ZNF780B,
ZNF646, SLC20A2, MTERF3, FOSL1, DDX31, TWNK, ZFP90, LIAS, ZC3H13, CLPP, NBN, SMYD5, FNTA, FDXR, COX10, ATG4C, KDM4D, CNIH4, METTL17, POLR2E, BUD31, C2orf42, TSPAN4, DDX47, SOCS2,
ZNF225, PDAP1, HIRIP3, TOMM70, ZNF778, FIRRM, KIAA0319L, IGHMBP2, KCTD10, TRMT61B, MYL12B, ABCB8, EXOSC6, MYO9B, CLINT1, SLC35E2A, CTNS, GGCX, RBM28, TM2D1, LYPD5, P2RX6P, LRTOMT, FANCI, GCFC2,
FMNL2, NLE1, PPID, ZNF684, C19orf44, TTLL12, DRG2, PRKRIP1, ZNF691, HYAL2, PIK3R3, ZNF614, IFT70A, RANGAP1, KIAA1586, FANCG, LONP2, GUCD1, MTCH1, TSNAX, GPS2, MON1A, ZNF451, PYCR2, SLC52A3,
RIC8A, NME3, PFAS, LIN7B, SNRPA1, NTAN1, RPAP1, LZIC, TBC1D19, DDX54, ZNF774, ZNF615, MIR3649, ATP13A1, U2AF1, MIR17, MRPL55, ARHGEF1, ASPHD2, INTS14, TBC1D22A, DCUN1D2, EMG1, KLC1, ZCCHC8,
ZNF573, COG3, CFAP298, NKIRAS1, TIMMDC1, OR1A1, KIF20A, ISY1, SMPD3, KDM6B, TOP3A, HSF2BP, SS18L1, SEC13, PEAK1, MACC1, CEP290, PUM3, CDC42BPG, ZNF667, ZNF740, RBM39, RPTOR, FAM234B, SBDS,
CLHC1, DEPTOR, CDC123, RAB34, MIR210HG, LOC100505715, SEPTIN2, ZNF251, ZNF175, FRMD6-AS1, RBM6, PIGV, KLHDC2, FBXL18, CDK12, MAN2C1, CCNL1, ICE1, CD164, RPL7, ANKRD24, EIF3G, LOC100130987, CPSF2, KCTD18,
UBE2H, COX18, MIR17HG, TUBD1, FERRY3, VPS50, FARS2, ICMT, PFKM, FAM120C, SLX9, ZNFX1, ZNF350, ANAPC13, MSL3, SESN1, ABT1, EOLA2, LOC644961, UNK, KLHL20, ERH, BHLHE40, ZNF226, SUPT5H,
PYGM, WDCP, C8orf44-SGK3, ZNF236, KIF13B, BCL2L2, GAPVD1, GSTZ1, HARS1, THSD1P1, DSTYK, RFWD3, WDR43, ALG10B, IBA57, CPSF1, STARD3, ZNF35, GEMIN7, RPL13, WAPL, TMEM260, ZNF200, GAN, NOP53,
ZNHIT1, VPS9D1, PTOV1, COX14, GOLGA3, SNORD15A, GLO1, LOC100630923, TMED5, ARHGAP19-SLIT1, LLGL1, MIR4795, RPL19, PKNOX1, FOXJ3, DCDC1, CEP104, SFSWAP, THAP2, ZNF768, REV3L, WDR89, SRSF11, MRPL3, COX16,
SNORD68, OXR1, GFM1, DDX51, ANKRD13B, COPS7A, TMEM161A, CDV3, ZNF81, TXNDC12, GPR32, ZNF461, USF1, LOC100270746, SLC35A3, ALG8, TIMM29, CHMP2B, FRAT1, KIAA0232, SMC3, RNU12, CCDC124, GLG1, OGFOD3,
TERF2, G6PC3, SIKE1, MIR4651, REST, LMAN2, TBC1D14, PSMD13, ZNF436-AS1, ARHGAP19, ZNHIT2, YIPF2, LOC100506713, SEC23IP, MED23, MAX, ZNF418, SCNM1, GMEB2, SNORA6, IRF2BP1, RAP2B, EIF4G2, TIMM8B, NME1,
PPP1R7, CRNDE, AKIRIN1, ZNF432, CHERP, SEPTIN7P9, PRKCI, TPGS2, PRORP, LYRM1, STXBP5, DCLRE1B, BLOC1S5, RAVER1, AFTPH, HMGXB4, TAF8, RPL32P3, TPR, CSTF3, MRPL23, XRN2, ZNF561, PTMA, MED11,
GIPC1, SREK1, TYW2, VPS16, DISP3, AHCYL1, PELI1, SLIRP-OT1, SNAPIN, MAPK8IP3, MMUT, MRPL30, ISCU, SNAP29, SLC37A3, ACP6, VCPIP1, TBC1D2B, BAX, SCAP, PDCL3, PSMD10, PSMB5, LINC01547, RHBDD3,
SARS2, MCEE, BCL2L2-PABPN1, UCHL5, SUPV3L1, CWC15, COG5, PGBD4, AURKAIP1, TSLIG3B, KMT2E, LOC100506023, TSR3, CACYBP, NSUN4, TMUB1, ZNF444, PSMC4, VPS13B, TPGS1, UBE2G1, NKAPD1, TOMM40L, TNPO3, HNRNPA2B1,
RWDD1, ZNF146, NOS3, TRPC4AP, PHAF1, LCMT1, TMEM245, LOC100507462, ZRANB3, CGGBP1, ZNF624, LOC100288069, MYORG, KCTD5, DMAP1, USP8, BCKDK, STEEP1, BORCS7-ASMT, ZNF530, SACK1H, DYNC2I2, MGC72080, MTMR4, SLIRP,
RRM1, MTG2, DYNC2I1, GRWD1, SRRM2, PDIA5, PIGB, NPHP1, TFPT, PDE6D, ZNF112, EXOSC7, CCDC191, TRAPPC8, PHKB, SH3GL1, M6PR, KNOP1, ISG20L2, TRMT44, GSPT1, PRPF40A, PPAN, POLR3F, SEC61A1,
BTF3L4, SUFU, DYNC2H1, NCKAP1, ZNF770, ZNF79, PDCD6, UBR7, POLDIP2, AHSA1, C1orf174, CSTF1, LOC100287042, TOMM40, ACP2, ZFP91-CNTF, SSR3, DYNLT2, SNORD95, COX8A, LAS1L, ZSCAN32, SLF1, SLC39A13, RPL26,
SDHAF2, ANPEP, DNAAF3, ZSCAN21, SLC4A2, RPA1, DUT, ALDH4A1, PRDM4, TMED2, EIF3M, TTC16, KAT5, SMIM19, ITSN1, TRABD, LOC100506083, HELQ, ZNF567, AP5Z1, GSTCD, IFRD2, IQCE, ZNF74, TOMM22,
FBXO31, PFDN4, RPS11, COA3, GIN1, CPEB3, PSMA7, CCT8, MPC2, MIR4664, MCF2L2, USP20, CHCHD4, EFCAB7, TMPO, CDC25A, RNASEK-C17orf49, RPL15, UCHL3, GTF3C5, DPM2, MTR, HIPK1, PRADC1, DPH2,
SLC38A7, RAP2C, TCP11L1, GALM, ZNF417, CFDP1, ATPAF1, CWC22, ZNF815P, ZNF180, EMC3, SSBP1, ZNF134, KNSTRN, DENND1A, NUP93, TANGO6, PTP4A2, C21orf91, SMUG1, MCM10, DCAF6, KAT2A, TMEM183A, SFXN5,
ETFDH, HUS1, TRAF7, ZNF358, EXD2, GUSB, SNORA84, ULK4, MIGA1, FAM149B1, NOXA1, VRK3, RLIG1, RDH14, NDST2, ECD, RAB5A, SNORD49A, COMMD6, GPR108, MARCHF8, TOMM6, PAXBP1, WBP2, ELOC,
SDCCAG8, POLR1A, B3GALNT2, IQCH, CHTF8, ENTPD5, CCNC, CALCOCO2, SNORD12C, VCPKMT, RNF103-CHMP3, SRRD, SP4, ZNF148, CDC40, UXT, VPS37A, PRDM15, SNX17, EEF1D, MRPL39, ZNF286A, COA6, SAMD10, SLX4IP,
KLHL7, FTL, RRP15, EVI5L, SGSM2, PIP4K2B, ZNF777, RFNG, THEM4, WDR74, GPBP1L1, THOC5, FBXW5, TTC9C, HMBOX1, PPP4R3A, ZBTB37, LOC645513, NUBP2, NEDD8-MDP1, EIF3L, RPS3, MIR22HG, OSGEPL1, INTS15,
TXNDC9, MTTP, LIG1, RMDN3, MED9, ETV6, UGGT1, SLC12A6, DAGLA, MAMSTR, PDE4A, PPIH, STRIP1, SLC33A1, ELP6, ADPRS, MINDY1, SNRPD1, HMG20A, PPP6C, IFT46, RANBP6, ARAF, SRBD1, NUDT13,
PPM1L, NAPEPLD, KIF5C, CCDC28A, NUP155, C2CD3, ZFR, NCOA3, PLAA, SNORD59A, ZNF410, CCNT1, SLC35B4, WDR36, FCSK, SIRT6, ZNF224, MIR4453HG, USP5, NAGPA, PQBP1, PLEKHG4, ZNF497, TRIR, UFSP2,
ECSIT, DNAJB12, MAIP1, EMC8, ZNF605, CBR4, TAF5L, OXA1L, NUP153, ZDHHC7, TCEA1, RAB8B, CTU1, MAP2K1, ATP6V1F, FRS3, DFFA, FARSA, KBTBD7, ANKRD10, TIMM21, ING4, CLPX, TARBP2, UBE4A,
STRADB, C3orf18, ZNF276, WASL, NARS1, RPLP2, SLC35B1, TSNAXIP1, WRN, PMM2, TAB3, CARD8-AS1, SLC29A2, EML6, CAND1, TMEM143, STX4, TUFM, CENPK, EEF2K, TLE4, PRMT7, GPR137, GRK5, MVD,
SUGCT, GLB1L, TTF1, LTO1, RPS14, SETD5, ZHX1-C8orf76, DIS3L2, CEP57L1, TMOD3, EIF6, UBE2Z, UBE2A, FIS1, PPWD1, UBL5, MRPL20, ZFC3H1, ENTPD3-AS1, ZNF282, GET4, MKRN3, UQCRC1, ZNF169, USP15,
KNL1, NFKBIL1, IWS1, IFTAP, MBTD1, RNF20, PSMD6, TEPSIN, TMEM128, VTI1A, UBIAD1, DDX1, ATXN7L2, POC1B, SMARCD1, ALKBH4, SNRNP200, MADD, SPTLC1, NSA2, SLF2, METTL25B, KIF11, TMX2-CTNND1, PSMB1,
FANCD2, UBQLN4, RMND5A, CEP97, PPIL4, TFB2M, MIR4471, SLC5A6, SEPTIN7P2, BLOC1S1, EIF1AD, PEF1, STK40, EIF2B4, RAD17, MAPKAPK3, ZSCAN20, DDOST, EPCIP-AS1, NCOR1, POC1B-GALNT4, INO80E, SNORA16A, TAS1R1, SIPA1L3,
PRCP, CDK5RAP1, FGFR1, U2SURP, BUB3, LOC148413, SCAMP4, MRPL53, PRKN, ID2, ATP13A2, OS9, NDUFC1, TPT1, IBTK, SUPT7L, ZNF324B, ARHGAP1, EPN1, RPL23A, PSMG3, TTI1, LOC100133091, GLOD4, OXNAD1,
MRPL40, SNHG11, PRMT1, PAF1, RPL35, SNW1, PA2G4, SNORA78, PLXNA3, CALCOCO1, DIAPH1, APLF, TPX2, RPL37, LOC100507564, STK25, TIGD5, UVRAG, STAMBP, THAP4, SNX3, MRPL47, NOC2L, TRMT10B, ZNF326,
NDUFA1, FAM131A, AP2M1, TMBIM4, NOP56, MTHFR, FASTKD4, COX5A, UTP25, XRCC4, SLC9D1, EIF2A, RPL12, MKS1, ACTR8, DPM3, PCM1, AAR2, C11orf58, AOPEP, ZNF460, PANK4, TBC1D23, AKIRIN2, TBX6,
ZBED8L, PRR14, CSDE1, BNIP1, TRIP4, DNAJC24, TARS2, MKKS, POLR1H, CAPN15, ROMO1, ZNF266, COPS8, ETV3, TRIM23, MIF4GD, LCORL, LYRM7, NDUFA9, POMT2, IRF6, RPS6KA3, ZNF569, DICER1-AS1, XPNPEP3,
LIN37, HNRNPUL1, PEMT, UBE2Q1, WDFY2, CCZ1B, NAF1, DTWD1, ARL6, SIK1, UTP20, CNNM2, POLR2A, JTB, FTSJ3, NAA20, PCBP1, WDR18, ASB6, GINS3, ZNF45, WDR24, ATP9B, ABCF3, TMEM150A,
NABP2, FKBPL, NIF3L1, DYNC1H1, LYPLA2, MARF1, ZNF517, SNHG12, LEMD2, WDR3, CENPO, CBX1, XPO7, TRAF3IP2-AS1, RCAN1, NRDE2, BDNF-AS, C1orf52, ZNF862, TMEM101, C8orf33, EI24, MEN1, NPLOC4, PHF8,
CHCHD1, SIRT1, THAP7, PIGL, DCP1A, MIR320A, ACSF3, KYAT1, WASF2, ZC3H15, DUSP12, CCDC86, ZNF419, ENY2, ZNRD2, ZNF688, NRDC, SCYL3, DEF6, POLR3B, UBE2D1, FHIT, LMTK3, SNORA70, MOCS3,
ATP5PF, DDA1, ZFYVE28, GTF2E1, RPS6KB2, CNOT7, RPL34, EXD3, GPKOW, PCED1A, C10orf88, PDIA6, PCIF1, JOSD2, HIRA, UBA6, IPO9, ATP11A, MST1P2, POLR2L, POLR2J, LYSMD1, ATP5F1D, ACBD5, RRP1B,
LRSAM1, ESYT2, NSFL1C, EHMT1, RAB24, DPY19L4, BRPF1, CLPB, ACLY, PCID2, HEXD, ATG16L2, REXO4, METTL2A, ADAR, WRAP53, CAMTA2, RNF7, HCFC1R1, MRPL34, TCP11L2, ENOX2, LTA4H, BYSL, ASPSCR1,
RAB29, VTI1B, HEXIM2, NIPBL, MANF, FUS, ZNF585B, HSPBP1, POLR2C, CELSR3, RALA, GET3, SASS6, ACO2, PSMD3, PHIP, ZNF707, PSIP1, RBM5, EARS2, EDF1, MCM3AP, PEX10, HEXA, BORCS8-MEF2B,
BDP1, ZNF37BP, OXLD1, RNF185, C1orf159, CRTC2, PHLPP1, RAD51B, SAR1B, LINC00115, ZNF552, CCDC18, SETDB1, TYW5, RPS20, SNAP47, KIF9, SLC25A16, ATAD3A, FKBP14, FBXW11, CHRNB2, WDR31, ASAH1, CCDC97,
RNF10, RUSC2, ZNF277, YDJC, NXT1, ENKD1, FBXL19, RSU1, ZNF300P1, TIAL1, CFAP74, SCRIB, GDAP2, PDHA1, ATP5MF-PTCD1, CHFR, NMNAT1, SENP1, IARS1, ZNF546, NRAS, PDCD2, GPAM, TSFM, TBCCD1,
RFC3, NDUFS7, CIAO3, SNORD77, DHRS13, PHAX, SNHG29, ZMAT5, ATXN1L, KIF15, DDX18, CPAP, DCUN1D4, TAF13, PHF5A, HINT3, ITCH, CHCHD5, OPA1, USP38, TMEM74, MUS81, MIR3960, ATG5, ARPC4-TTLL3
